Gene list: nematode male tail mating organ morphogenesis (GO:0090597)
Species: Caenorhabditis elegans
Database: WormEnrichr library Coexpression Predicted GO Biological Process 2018
Set type: genes predicted for the term from their co-expression with genes already linked to it

Genes (200):
syd-2, dpy-23, ebax-1, eat-17, unc-53, kpc-1, myrf-2, alg-1, unc-44, let-4, hlb-1, cfi-1, ptr-4, mlk-1, rpm-1, C14B9.2, tsp-14, unc-68, plx-1, uggt-1, R09E10.5, ddr-1, lgl-1, mrck-1, egl-30,
uig-1, deb-1, cst-2, T04B8.5, let-268, sup-37, egl-8, Y56A3A.2, tftc-1, unc-70, slo-1, epi-1, sec-16A.2, soc-2, grh-1, tbc-11, lrp-2, vps-50, crb-1, zfp-1, asd-2, unc-33, nep-2, sel-2, cdh-3,
ajm-1, vab-19, etr-1, ptp-3, dpy-2, syg-2, epg-3, rbc-1, syg-1, eps-8, egl-19, lrk-1, acn-1, lin-59, jph-1, che-3, tag-123, ssl-1, pat-3, let-653, fmi-1, hmr-1, pry-1, hecd-1, atf-2,
aex-3, sca-1, lin-17, ZC190.4, unc-83, F43B10.1, F54D1.6, set-16, dlg-1, sax-3, tub-2, pezo-1, gck-4, cdh-4, hpo-11, unc-73, madd-2, lam-1, sax-7, gldi-7, blmp-1, tol-1, pxn-2, unc-112, lin-14,
mig-10, spc-1, afd-1, sma-9, exc-5, aat-3, pdi-2, frm-2, exc-7, bug-1, nid-1, ldb-1, phy-2, let-526, cbp-1, src-1, B0198.3, sfa-1, dep-1, tln-1, unc-36, sma-1, frm-3, dys-1, toca-1,
vab-1, hda-4, unc-16, zfh-2, lrp-1, epg-5, ptrn-1, magi-1, snf-1, let-2, hsp-3, apl-1, ttx-1, agef-1, unc-82, gon-1, ace-2, cam-1, hgap-2, col-76, jac-1, pac-1, vab-10, mig-6, mig-15,
ten-1, grdn-1, dre-1, zoo-1, dgn-1, lam-2, crt-1, F47G4.4, gbf-1, plc-1, daf-8, mrp-1, rgl-1, col-99, madf-5, acy-3, egl-44, bicd-1, unc-116, shn-1, zag-1, rig-6, chd-3, jmjd-3.1, egl-15,
pat-2, emb-9, myrf-1, lrch-1, hbl-1, eef-1A.2, plx-2, mca-3, uso-1, Y67D8C.9, nab-1, dpy-7, pat-4, apa-2, egl-10, peb-1, clec-78, unc-52, rrc-1, par-1, atgp-1, gap-2, gid-2, let-805, klc-2
